glycogen storage disease due to muscle beta-enolase deficiency
Homo sapiens, GenCC gene-disease validity submissions

Identifier: MONDO:0013046

Genes (1):
- ENO3 (enolase 3): strong (autosomal recessive, Genomics England PanelApp); strong (autosomal recessive, Labcorp Genetics (formerly Invitae)) PMID:120534 PMID:121406; supportive (autosomal recessive, Orphanet) PMID:11506403; strong (autosomal recessive, PanelApp Australia) PMID:11506403 PMID:18070103
